Compounds and their targets, Probes & Drugs
Organism: Homo sapiens

PD155364: IRAK4 (cellular pActivity 7.3); CRBN (cellular pActivity 6.31)
APH02174: IRAK4 (degrader; cellular pActivity 8.4)
emavusertib: IRAK4 (inhibitor; biochemical pActivity 7.5; cellular pActivity 6.43)
IRAK4 inhibitor 4b: IRAK4 (inhibitor; biochemical pActivity 7.7); IRAK1 (biochemical pActivity 7.85)
zabedosertib: IRAK4 (inhibitor; biochemical pActivity 8.04)
ND-2110: IRAK4 (inhibitor; biochemical pActivity 8.12); CDK8 (cellular pActivity 7.66)
GLPG2534: IRAK4 (inhibitor; biochemical pActivity 8.19)
ND-2158: IRAK4 (inhibitor; biochemical pActivity 9.0)
edecesertib: IRAK4 (inhibitor; biochemical pActivity 9.0)
WO2012007375C1: IRAK4 (inhibitor; biochemical pActivity 9.0); IRAK1 (inhibitor; biochemical pActivity 7.26)
PF-06426779: IRAK4 (inhibitor; biochemical pActivity 9.52; cellular pActivity 7.9)
CPD-2828: IRE1A (cellular pActivity 5.99)
SH514: IRF4 (biochemical pActivity 5.74)
ALASA: IRP2 (biochemical pActivity 5.77)
Cytidine-5'-Diphosphate: ISPF (biochemical pActivity 4.12); P2RY6 (cellular pActivity 4.06)
PD180844: ITGA2 (biochemical pActivity 7.5); ITGB3 (biochemical pActivity 7.5)
PD180846: ITGA2 (biochemical pActivity 8.05); ITGB3 (biochemical pActivity 8.05)
PD180845: ITGA2 (biochemical pActivity 9.0); ITGB3 (biochemical pActivity 9.0); ITGA2B (biochemical pActivity 8.3)
TC-I 15: ITGA2 (cellular pActivity 7.92); ITGB1 (cellular pActivity 7.92)
TCI15: ITGA2 (inhibitor; biochemical pActivity 7.9); ITGB1 (inhibitor; biochemical pActivity 7.9)
BTT 3033: ITGA2 (inhibitor; cellular pActivity 6.89); ITGB1 (inhibitor; cellular pActivity 6.89)
MS 28168: ITGA2B (biochemical pActivity 10.01); ITGB3 (biochemical pActivity 10.01)
RWJ-53419: ITGA2B (biochemical pActivity 10.17); ITGB3 (biochemical pActivity 10.17)
ICX5608928: ITGA2B (biochemical pActivity 4.36); ITGB3 (biochemical pActivity 4.36)
VL-0395: ITGA2B (biochemical pActivity 4.45); ITGB3 (biochemical pActivity 4.45); CCKAR (antagonist; biochemical pActivity 6.7)
SB-223245: ITGA2B (biochemical pActivity 4.52); ITGB3 (biochemical pActivity 4.52); ITGAV (biochemical pActivity 8.7; cellular pActivity 6.84)
?RGDV (trifluoroacetate salt): ITGA2B (biochemical pActivity 5.0); ITGB3 (biochemical pActivity 5.0)
SB 267268: ITGA2B (biochemical pActivity 5.05); ITGB3 (biochemical pActivity 5.05); ITGAV (biochemical pActivity 8.89; cellular pActivity 7.28)
ML165 Analog: ITGA2B (biochemical pActivity 5.08)
Fibrinogen Binding Inhibitor Peptide: ITGA2B (biochemical pActivity 5.39); ITGB3 (biochemical pActivity 5.39)
SB-273005: ITGA2B (biochemical pActivity 5.42); ITGB3 (biochemical pActivity 5.42); ITGAV (biochemical pActivity 9.37; cellular pActivity 9.17)
SB-267268: ITGA2B (biochemical pActivity 5.48); ITGB3 (biochemical pActivity 5.48); ITGAV (biochemical pActivity 9.05; cellular pActivity 7.92)
GRGDSPK: ITGA2B (biochemical pActivity 5.77); ITGB3 (biochemical pActivity 5.77); ITGAV (biochemical pActivity 6.68)
PD078474: ITGA2B (biochemical pActivity 6.0); ITGB3 (biochemical pActivity 6.0)
SC-49992: ITGA2B (biochemical pActivity 6.01); ITGB3 (biochemical pActivity 6.01)
ML165: ITGA2B (biochemical pActivity 6.38); ITGB3 (biochemical pActivity 7.02)
SKF-106760: ITGA2B (biochemical pActivity 6.7); ITGB3 (biochemical pActivity 6.7)
ICX5600014: ITGA2B (biochemical pActivity 6.71); ITGB3 (biochemical pActivity 6.71)
ORBOFIBAN: ITGA2B (biochemical pActivity 6.89); ITGB3 (biochemical pActivity 6.89)
SB-207043: ITGA2B (biochemical pActivity 6.96); ITGB3 (biochemical pActivity 6.96)
